Set: Leukemia Myeloid
Species: Homo sapiens
Database: Enrichr library Rare Diseases GeneRIF ARCHS4 Predictions
Set type: genes associated with a disease
Resource: https://www.ncbi.nlm.nih.gov/gene/about-generif

Genes (200):
LILRB2, STX11, PTK2B, ESYT2, PPP1R9B, PBX2, HLA-A, BAZ2A, MGAT1, NOD2, CLASRP, SBNO2, NOP9, RAPGEF1, ARRB2, VASP, OGFR, PICALM, MAP3K3, BLTP2, TRIP12, DENND4B, XAB2, KHNYN, KLF13,
MAML1, CYTH1, MLLT6, UBR4, DCAF15, ARHGEF1, IKZF1, TNFRSF1B, STK40, ATXN2L, ZNF710, HCLS1, LCP1, CNOT3, EHBP1L1, RNF19B, IL17RA, PIK3CD, TGFB1, SUN2, MYO9B, UNC93B1, ANAPC2, HNRNPUL1, EFHD2,
CRTC2, NCF2, UNC13D, ACTR2, CTDSP1, ADAM8, SART1, STAT5A, ARHGAP45, WDR1, FOSL2, WDR81, LMNB1, CPSF7, SMCR8, MYH9, ZDHHC5, RELT, APOBR, TYK2, ISY1-RAB43, DOCK2, TLR2, ARAP1, KDM5C,
RAB35, PPP1R18, LRCH4, LAPTM5, FBRS, NRROS, HELZ2, ADCY7, SRCAP, LENG8, GATAD2A, CSNK1G2, UPF1, CHST11, IGF2R, HCK, RP11-488L18.4, MCL1, ANXA11, PRKCD, POM121, ZC3H12A, NFKB2, RIN3, AP5B1,
DOCK8, SH3BP1, SF1, ITGAX, FLII, MAN2B1, SZRD1, ELF4, RASSF5, TATDN2, TMEM127, HLA-B, ELL, PACS1, NBEAL2, REXO1, RNF169, ARHGAP4, DIAPH1, KDM2A, WIPF1, ACIN1, STAT6, U2AF2, ZNF592,
TRAPPC14, PLCB2, ADAR, NADK, ARHGAP30, RPS6KA1, SLC6A6, NUP210, ADGRE5, HTT, PRMT2IP, MED13L, IL10RA, GRK2, PPP6R1, GNAI2, UBTF, TRAPPC10, EHD1, ATP2A3, LILRB3, DOK3, CSK, MYO1G, PIK3R5,
HNRNPL, NCKAP1L, PHRF1, TBC1D2B, ATXN7L3, LGALS9, THEMIS2, MAPKAPK2, PARP10, PARVG, TRRAP, SEPTIN9, MSN, TEP1, XPO6, STXBP2, KDM6B, ARHGEF2, STAT5B, CSF2RB, TNIP1, SRRM2, SMAP2, MARK2, GMIP,
EML3, WAS, ABCC1, GAK, ARHGAP27, TAP1, DDX17, CMTR1, GRK6, PACSIN2, PRRC2A, TRIM25, RNF213, BCL3, AKNA, TCIRG1, LYN, NLRC5, FMNL1, SUPT6H, TLN1, RELB, TLR8, SP1, DNM2
